PD224531
Homo sapiens, Probes & Drugs

Targets (5):
- PPO1: biochemical pActivity 5.43
- PPO2: biochemical pActivity 5.43
- PPO3: biochemical pActivity 5.43
- PPO4: biochemical pActivity 5.43
- PSMB8 (proteasome 20S subunit beta 8): covalent; biochemical pActivity 5.05
